Organism: Homo sapiens
Source: Harmonizome dataset InterPro Predicted Protein Domain Annotations
Set type: protein domain
Association: protein-protein domain associations by sequence similarity to domain signatures
Measurement: association by computational motif search

Genes (35):
ADGRL1 ADGRV1 ADGRA3 ADGRL4 ADGRF5 ADGRL3 PKD1L3 ADGRB3 ADGRG6 PKD1L2 ADGRG5 ADGRG1 ADGRG7 PKD1 ADGRG4 ADGRD2 ADGRE5 ADGRE1 CELSR3 ADGRF4 ADGRG3 ADGRE2 ADGRA2 ADGRF2P ADGRF1
ADGRG2 CELSR1 CELSR2 PKDREJ ADGRB1 ADGRD1 ADGRB2 ADGRE3 ADGRF3 ADGRL2

Gene set: GPS motif
Link: https://www.ebi.ac.uk/interpro/entry/IPR000203
